Organism: Homo sapiens
Source: ChEA3 tissue library, osteoblast
Content: genes co-expressed with the factor in samples of this tissue

Co-expressed genes (300):
RAMP3, RP11-5G18.2, RP11-642E20.2, RP11-175I6.1, DNM1P48, IGLV4-60, LL22NC03-75A1.9, PCMTD1P3, RP11-121C1.1, RP11-142L4.2, RP11-4M23.7, RP11-627D16.2, RP4-738P15.4, AC009961.5, AC018892.9, EIF1P1, PSMA3P1, NDUFB4P9, ACSBG2, HMGB1P16, ALDH3A1, CHRNA6, PRSS51, AC099799.1, Z95704.3,
RSPO2, EIF2AP4, ECRG4, GMNC, LGR5, ZNF704, LGI1, PVALB, HSPA8P13, WFDC6, CPA1, C3orf22, RP1-37N7.6, FRMD4B, SBSPON, MTCO1P27, FAM90A10, NANOS1, SEMA5B, PLCE1, COL4A3, RP1-69E11.3, CYP26B1, SLC2A12, FXYD4,
PRDM6, ALDH3A2, NPNT, RP11-281O15.2, CTD-2410N18.1, RGS5, OSBPL9P2, ATP6V0E1P3, ZNF705B, RP11-107G24.3, RAET1E, ITIH5, SLC4A9, PALMD, CDC50B, TOX, TFAMP1, CPAMD8, HSPE1P20, RP11-20P5.2, KCNIP1, STRCP1, SAMD5, MAL2, MLXIPL,
FXYD1, CCT7P1, AF228730.13, AC012314.19, ROBO2, CPO, SLC47A1, ABCA3, MUC20P1, TMEM97P1, THEM5, AHCYL2, RP11-205M3.1, TMEM74, RP4-581O6.1, RP11-368J21.4, ADAMTS3, RP11-204M4.1, PAX9, COL14A1, RP11-263K19.8, MGAT3, OSGIN2, RDH10, DKK2,
ZMAT1, EGFL6, C11orf87, AC063976.1, TNP1, ASNSP1, TRBV29OR9-2, RP11-688D15.1, CYP4F60P, HIGD1AP11, RP5-1174J21.2, CCDC172, GPR78, FOXP2, ABCC2, PDZD4, ADCY2, RP11-50B3.1, AC005077.5, IGFBP5, CACNG4, RP11-307O1.1, AC007325.2, GJE1, RP11-339F13.2,
RP11-1084J3.1, PTPRK, TMEM170B, LYZL1, PCARE, PRTN3, TMOD3, RCAN2, ALCAM, RP11-73B2.6, ABCF2P1, COL21A1, HLF, PCDHB4, MEGF9, TTC9, HMGB3P10, PROSER2, RP11-106M3.5, ST6GALNAC2, FAM90A11, ZNF885P, RPL27P12, PDE5A, COL4A4,
WBP2NL, MID1, CYYR1, SNX21, CH507-42P11.1, RP11-122C5.2, EYA4, NKAIN2, RP5-1092L12.2, OR11H4, EPPIN-WFDC6, OCLN, CH507-216K13.1, RP3-323B6.1, SULF2, ITGBL1, ZC3H12B, SLC35G1, BANF1P4, MDGA1, RANP3, ANO2, TNXB, JAKMIP3, FGF7P2,
COX4I1P1, SERTM1, ZNF664, CFAP57, TLL2, TAS2R1, CHPT1, RP11-218C23.1, KLHDC7B, TPT1P8, AC080125.1, COLGALT2, AC068724.1, EPX, OR4F3, RAMP1, GPLD1, CNTNAP2, TSPAN3, EFCAB14P1, STXBP6, XAGE5, VN1R110P, AC092384.1, NEO1,
CTD-2619J13.1, TMEM50A, GHR, TAS2R5, FGF7, INS-IGF2, FAM90A2P, RP11-244N20.7, GALNT1, RP11-958J22.2, FMOD, DCST2, RP11-212D19.5, CYP4X1, CYBRD1, RP11-141C7.2, ZNF204P, RP11-310H4.6, KRT87P, SYBU, RP11-96C23.11, PRSS42P, CAMK1D, SGK2, NT5C2,
ENTPD8, MYO5B, RGS11, CALM1P1, PDCD4, JAM3, GAL3ST3, RP11-520B13.8, KAZN, DIRAS2, CTB-96E2.2, LRRN4CL, FLRT3, FAM8A1, RP11-1275J23.3, RP11-404G16.2, DOK6, CTD-3193K9.1, TNS4, RP11-548K12.6, RPL5P25, MYLIP, FOXC1, NAB1, RP11-311D14.1,
BMS1P3, RP11-289K10.1, HCN1, RP11-544H14.1, MTNR1B, SLC23A2, HMCN1, TOB1, CYP2A7, ERCC6, OLFML1, CCDC3, RALGPS1, RPL31P35, RP11-242D8.2, NECTIN3, RNF144B, OMD, CCDC39, SDHDP6, MROH8, PFN2, ITIH4, RP11-500M8.6, MYLK4,
GMDS, RP11-389C8.1, LONRF2, CTD-2045M21.1, CCPG1, FTH1P25, RFX2, MR1, OBP2A, PPM1H, CDC42P2, OLFML2A, SLC25A15P3, CROT, SLC17A2, CALHM4, THRB, MARK2P6, SLC38A4, RP3-468K18.5, KLF3, SEPTIN2P1, IQSEC1, PDIA2, CELF6

Transcription factor: MYCN (MYCN proto-oncogene, bHLH transcription factor)
